fallopian tube adenocarcinoma
Homo sapiens, Harmonizome dataset DISEASES Text-mining Gene-Disease Association Evidence Scores

A fallopian tube carcinoma that derives_from epithelial cells of glandular origin. (Human Disease Ontology, DOID_3706)

Set type: disease
Association: gene-disease associations from automated text-mining of biomedical literature
Measurement: association by text-mining

Genes (10):
INHA, CALB2, MYOG, BRCA1, TP53, ERBB2, BRCA2, NRAS, KRAS, CDKN2A
